Gene set: TG(18:0/22:2(13Z,16Z)/22:5(7Z,10Z,13Z,16Z,19Z))
Species: Homo sapiens
Database: Harmonizome dataset HMDB Metabolites of Enzymes
Link: http://www.hmdb.ca/metabolites/HMDB45232
Set type: metabolite
Association: protein-metabolite associations by manual literature curation
Measurement: association by literature curation

Genes (34):
APOA1, APOA4, APOA5, APOB, APOC3, APOE, CD36, CEL, CES1, CETP, CPT1A, CPT1B, CPT2, DGAT1, DGAT2, LIPA, LIPC, LIPE, LIPF, LIPG, LPL, MGLL, MOGAT1, MOGAT2, MOGAT3,
MTTP, P4HB, PLB1, PNLIP, PNLIPRP1, PNLIPRP2, PNPLA3, PNPLA4, SLC27A1
